# EPHA4 (EPH receptor A4)

Organism: Homo sapiens
Source: KEA3, GTEx.coexp library
Content: genes co-expressed with the kinase across GTEx samples

Co-expressed genes (300):
AAK1 ADCY1 ADD2 ADGRB2 ADGRL1 AGBL4 AK5 AMPH ANK2 ANKRD34C-AS1 ARHGEF4 ARHGEF9 ATCAY ATL1 ATP1A3 ATP2B2 ATP2B3 ATP6V1H ATP9A ATRNL1 B3GNT4 BCL7A BEAN1 BMERB1 BRINP1
BRSK1 BSN BTBD9 BTRC C11orf87 C1orf216 C1QL3 C2orf80 C3orf80 CABP1 CACNB3 CACNG3 CACNG8 CALHM1 CALM1 CALM3 CAMK1D CAMK2A CAMKK1 CAMSAP2 CBLN2 CCK CCSAP CDH10 CDH9
CDK14 CDK5R1 CELF4 CELSR2 CEND1 CHN1 CHRM1 CHRNB2 CLEC2L CLSTN1 CNKSR2 CNRIP1 COL26A1 CRACDL CREG2 CSMD1 CSRNP3 CSTPP1 DCLK1 DIRAS1 DLG2 DLGAP1 DLGAP1-AS4 DLGAP2 DNM1
DOC2A DOCK3 DPF1 DPP6 DYNC1I1 EIF4E1B ELAVL2 ELAVL4 ELMOD1 ENC1 EPHA5 EPHB6 EPHX4 ERC2 FAIM2 FAM120A2P FAM131A FAM163B FAM171A2 FAM234B FAM81A FBXO27 FBXO41 FBXW7 FREM3
FRMPD4 FSTL4 GABBR2 GABRA1 GABRA3 GABRB2 GABRB3 GABRG2 GAP43 GDAP1L1 GDPD1 GLRB GNB1 GNG3 GPR22 GPRASP3 GRIA2 GRIA3 GRIN1 GRIN2A GRIN2B GRM2 GRM5 GRM7 HCN1
HECW1 HPCAL4 HTR1A HTR2A HTR3B HTR5A HTR5A-AS1 IDS IGFL4 IQSEC2 KCNA2 KCNC2 KCNIP4 KCNJ3 KCNJ4 KCNS1 KCNS2 KCNV1 KCTD1 KCTD16 KIAA1549L KIF3C KIF5A KIFAP3 KLC1
KRT222 LINC00507 LINC01007 LINC01234 LINC01361 LINC01476 LINC02389 LINC02607 LINGO1 LMO4 LRFN2 LRFN5 LRRTM2 LYNX1 MAGEE1 MAP1A MAP2 MAP2K4 MAP7D2 MAPK10 MAPK9 MCHR2 MEGF8 MGAT5B MIR124-2HG
MLLT11 MOAP1 MPPED1 MYO5A MYT1L NAP1L2 NAPB NCALD NCKIPSD NDRG3 NECAB1 NELL1 NELL2 NETO1 NEUROD6 NMNAT2 NOS1AP NPM2 NPTN NPTXR NRG3 NRGN NRN1 NSF NUAK1
NUDCD3 OLFM1 OLFM3 OPCML OR14I1 PACSIN1 PAK6 PCDH8 PCDHGC5 PGAP4 PGBD5 PHF24 PHYHIP PI4KA PLPPR5 PNMA8B PPFIA3 PPP3R1 PRKAR1B PRNP PRRT1 PTPRD-DT PTPRT R3HDM1 RAB3A
RAB6A RAB6B RGS4 RGS7 RGS7BP RHBDL3 RIMKLA RIMS3 RPH3A RTN1 RTN3 RTN4RL1 RTP1 SCAMP5 SCN1A SCN2B SCN3B SEPTIN3 SEPTIN5 SERPINI1 SLC12A5 SLC17A7 SLC4A10 SLC6A17 SLITRK5
SMIM10L2B SMIM43 SNAP25 SNAP91 SNCB SNPH SOHLH1 SPTAN1 SSTR4 SULT4A1 SV2A SV2B SVOP SYN1 SYN2 SYN3 SYNGR1 SYNJ1 SYP SYT1 SYT13 SYT3 TAFA1 TAFA2 TAGLN3
TBR1 TESPA1 TMEM132D TMEM132E-DT TNPO2 TOLLIP TRAPPC6B TRIM37 TUBB2A UNC5A VAMP2 VPS26B VSNL1 VSTM2A VSTM2A-OT1 VSTM2L WASF1 WDR47 WDR7 YWHAB YWHAG YWHAH ZDHHC22 ZMAT4 ZNF365
